# a band

Organism: Homo sapiens
Source: Harmonizome dataset GO Cellular Component Annotations 2015
Set type: cellular component

The dark-staining region of a sarcomere, in which myosin thick filaments are present; the center is traversed by the paler H zone, which in turn contains the M line. (Gene Ontology, GO_0031672)

Genes (11):
ANK2, HDAC4, KAT2B, KLHL40, MYBPC3, MYH1, MYH2, MYL2, MYL3, MYL4, MYL7

Link: http://amigo.geneontology.org/amigo/term/GO:0031672
